Organism: Homo sapiens
Source: Enrichr library PFOCR Pathways 2023
Set type: genes read from a pathway figure of a published paper
Resource: https://pfocr.wikipathways.org/

Genes (9):
- AKT3 (AKT serine/threonine kinase 3)
- ARAF (A-Raf proto-oncogene, serine/threonine kinase)
- BRAF (B-Raf proto-oncogene, serine/threonine kinase)
- MTOR (mechanistic target of rapamycin kinase)
- NRAS (NRAS proto-oncogene, GTPase)
- PIK3CA (phosphatidylinositol-4,5-bisphosphate 3-kinase catalytic subunit alpha)
- PRKD3 (protein kinase D3)
- PTEN (phosphatase and tensin homolog)
- RB1 (RB transcriptional corepressor 1)

Gene set: PMC3314865 F3
Study: PMC3314865
